FBXO25
Homo sapiens, miEAA, miRTarBase mature

microRNAs (9):
- hsa-miR-4540
- hsa-miR-215-5p
- hsa-miR-3675-3p
- hsa-miR-4684-5p
- hsa-miR-548c-3p
- hsa-miR-4668-3p
- hsa-miR-192-5p
- hsa-miR-3613-3p
- hsa-miR-4656
